# genes down-regulated in glomeruli of WT1het mouse model of FSGS, at age of 12 weeks

Organism: Homo sapiens
Source: Enrichr library Enrichr Users Contributed Lists 2020
Set type: gene lists contributed by users
Resource: https://maayanlab.cloud/Enrichr

Genes (711):
AAGAB, ABCA2, ABCA5, ABHD4, ABI2, ABLIM3, ABR, ACAA2, ACKR2, ACKR5, ACSL4, ACSL6, ACVR1B, ADAMTS16, ADAMTS17, ADCY1, ADGRL2, ADGRL3, ADRB2, AFF3, AGPAT4, AIF1L, AIFM3, AK1, AMPH,
ANGEL1, ANGPTL2, ANKDD1B, ANKRD44, ANKRD63, ANO1, ANP32E, ANPEP, ANTXR2, ANXA4, APPBP2, ARAP1, ARFGEF3, ARHGAP20, ARHGAP28, ARHGAP32, ARHGEF16, ARHGEF18, ARHGEF26, ARL4D, ARNT2, ARPC2, ARRB1, ARRDC4, ART3,
ASAP2, ASB10, ASB15, ASIC2, ASTN1, ASTN2, ATF7IP, ATG13, ATP1B2, ATP2A3, ATP6V0A1, ATP8A1, ATP8B1, ATP8B2, AXL, B3GNT2, BAMBI, BCAM, BEND4, BMPR1B, BORCS7, BRI3, BRIX1, BRSK2, BTRC,
C1QTNF1, C1QTNF7, CACNA2D2, CALM3, CAPN3, CARD6, CARNS1, CBFA2T3, CBLB, CBLN4, CCDC117, CCDC170, CCDC71L, CCDC8, CCDC92, CCNB1IP1, CCND2, CCR10, CD200, CD247, CD2AP, CD55, CDADC1, CDC14A, CDC42SE2,
CDK11A, CDK11B, CDK13, CDK5RAP2, CDK7, CDKN2AIP, CDON, CDR2, CEACAM1, CEACAM5, CEACAM6, CEACAM7, CEBPG, CEP104, CEP120, CEP85L, CERS6, CHD6, CHML, CHMP2A, CHN1, CLDN5, CLDND1, CLIC3, CLIC5,
CMTM7, CMTM8, CNP, CNTLN, CORO2B, COX17, CPD, CPNE3, CRNKL1, CSNK1A1, CTNNAL1, CTSL, CTSV, CTTNBP2, CXCR4, CYP2S1, CYYR1, DAAM2, DACH1, DCBLD2, DCLRE1A, DCP2, DCTD, DDX3X, DESI1,
DHCR7, DISP1, DKC1, DLC1, DLGAP1, DLK2, DLL4, DNAH2, DNASE1L1, DOCK4, DOCK5, DPP4, DPYSL2, DST, DTNA, DTX2, DUSP15, DYNLL2, DYSF, E2F1, EDNRB, EFEMP1, EFHD2, EFNB1, EFNB2,
EHD2, EHD3, EIF3B, ELAC1, ELF4, ELMO1, ELMO2, EML2, EML4, ENPEP, ENTPD1, EPAS1, EPHB1, EPHX1, EPN3, ERCC3, ETAA1, ETFRF1, FA2H, FADS1, FAM168A, FAM171B, FAM78B, FAM81A, FANCC,
FBXO32, FBXO4, FCHO2, FCHSD2, FERMT3, FGFBP1, FGFR1, FIGN, FILIP1, FKBP1A, FKBP1C, FKTN, FLG2, FLRT2, FMNL2, FNBP1L, FNDC5, FRMD6, FRY, FRYL, FUS, FXYD6, FXYD6P3, FYN, GAB2,
GAB4, GABPB2, GABRA4, GABRE, GALC, GALNT10, GAS7, GBX1, GCOM1, GDF11, GDF5, GFPT2, GGT5, GID8, GIMAP5, GJA3, GLCCI1, GLUD1, GLUD2, GMPR2, GNAS, GOLIM4, GOLM1, GPKOW, GPSM2,
GRHL1, GRIP1, GRM7, GSDMD, GSN, GTF2A1, HECW2, HEXIM1, HEY2, HEYL, HID1, HLCS, HMGCS2, HNRNPA1, HNRNPA1L2, HNRNPA1L3, HNRNPA3, HNRNPUL2, HOXA5, HOXC6, HOXC8, HPCA, HPCAL1, HRH1, HRH2,
HS3ST6, HSD11B1, HSD17B11, HSPA12A, HSPA1A, HSPB8, HUS1, ICAM2, IGFBP5, IGKC, IKZF2, IKZF5, IL18, IMPDH1, IMPDH2, INPP4A, INPP5K, IQGAP2, ITGA3, ITGAV, ITGB5, ITGB8, ITPR3, JAK1, JMJD7,
JMJD7-PLA2G4B, KANK1, KAT6A, KCNG2, KCNJ5, KCNMB2, KCNU1, KDM7A, KDR, KHDRBS1, KIRREL2, KLF7, KLHDC3, KLHL32, KMT2E, KRT80, KSR1, KTN1, LAMB2, LAPTM4A, LARS2, LATS2, LCTL, LDB2, LEPROT,
LGALSL, LIFR, LIMS1, LINGO2, LMNTD1, LRCH1, LRRC1, LRRC17, LRRC49, LRRC8B, LRRFIP1, LSM14A, LUC7L2, LUZP2, LYPD6, LYPD6B, LYRM2, LYRM9, LYSMD2, MAGI2, MALSU1, MALT1, MAML3, MAN1A2, MANSC1,
MAP2K7, MAP3K20, MAPT, MARF1, MASP2, MAST4, MBLAC2, MC4R, MCC, MCM4, MDFIC, MECP2, MED13, MEGF9, METRNL, MGAT4A, MGAT5B, MGLL, MICU1, MME, MMP16, MOB2, MOCS2, MORF4L1, MPZL1,
MRC1, MRGPRF, MRPL12, MRPL41, MRPL58, MRPS34, MTCL1, MYCL, MYCLP1, MYL7, MYLK3, MYO6, MYOF, MYOM2, MYZAP, NAA50, NAB1, NAB2, NAMPT, NAP1L1, NCAM1, NCF2, NCK2, NDE1, NDRG3,
NEBL, NECAB3, NECTIN4, NEK1, NELL2, NFATC4, NGB, NKAIN2, NLK, NOTCH2, NPHS1, NSDHL, NTNG2, NTRK3, NXPH3, ODC1, OPTN, OSBPL5, PABPC1, PABPC3, PAG1, PAK1, PANK1, PANK3, PARD3B,
PARD6B, PARP4, PARVA, PCBP2, PCDH9, PCDHGB2, PCED1B, PCMTD1, PCNA, PCSK6, PDCD4, PDE4B, PDGFRA, PDGFRB, PDK2, PDLIM2, PDPN, PELI3, PEX14, PGF, PHACTR2, PHACTR4, PHKA2, PIK3CD, PITPNB,
PKDCC, PKNOX2, PLA2G4B, PLA2G7, PLAT, PLCB2, PLCE1, PLEKHA5, PLEKHH2, PLEKHO1, PLN, PLPP1, PLPP3, PLXDC2, PNPLA2, PODXL, POLR2E, POLR2M, PON3, POSTN, PPFIBP2, PPM1D, PPP1R13B, PPP1R3C, PPP2R2A,
PRDM1, PRELID3A, PRICKLE1, PRKAR2A, PRKCH, PRKCI, PRR15, PRRC2C, PRUNE1, PRX, PSG1, PSG3, PSG4, PSG6, PSG7, PSG8, PSG9, PTCH1, PTGER2, PTGER4, PTN, PTPN14, PTPRB, PTPRG, PTPRO,
RAB10, RAB3B, RABGEF1, RAD21, RAPGEF4, RAPH1, RARRES1, RASA3, RASGRP3, RASL12, RASSF10, RASSF2, RASSF8, RBMS1, RBMS2, RCSD1, RFWD3, RGMB, RGP1, RGS4, RGS5, RHBDL3, RIN2, RMND5A, RND3,
RNF144A, RNF150, RNF5, ROBO2, RPS16, RPS6KA3, RSPO1, RXFP2, RYBP, S100A16, SAMD12, SAMD5, SAXO6, SCEL, SCX, SDC1, SEC14L1, SELENOT, SEMA3E, SEMA3G, SEMA5A, SEMA6C, SERINC5, SERPINI1, SESN1,
SH3BGRL2, SH3BP5, SH3GLB1, SHISA3, SHROOM2, SIVA1, SLC25A14, SLC25A37, SLC26A7, SLC2A5, SLC30A2, SLC31A2, SLC35A4, SLC36A4, SLC37A2, SLC38A4, SLC39A9, SLC41A2, SLC44A2, SLC4A10, SLCO2A1, SMIM1, SMO, SNCAIP, SNED1,
SNRK, SNRPD3, SNX13, SNX31, SOWAHC, SOX5, SOX8, SP1, SP6, SPATS2L, SPG11, SPIRE1, SPRED2, SPTBN5, SRGAP1, SRGAP2, SRP68, SRRM4, ST3GAL1, ST3GAL3, ST3GAL6, ST6GAL1, ST6GALNAC3, ST6GALNAC6, STAC2,
STEAP3, STK26, STMN2, SULF1, SULF2, SYBU, SYNCRIP, SYNE1, SYNE3, SYNJ2, SYNM, SYT9, TAF3, TBC1D1, TBPL1, TBX3, TCF21, TCF23, TDRKH, TDRP, TENM3, TET1, TFIP11, TGFA, TGFBR3,
THAP2, THSD7A, TJP1, TKFC, TLE4, TLR7, TM4SF1, TMC7, TMEFF2, TMEM108, TMEM129, TMEM132E, TMEM164, TMEM182, TMEM185A, TMEM220, TMEM256, TMEM26, TMEM47, TMEM54, TMOD2, TMOD3, TMSB10, TNFSF12, TNFSF12-TNFSF13,
TOLLIP, TOX2, TPPP, TRA2B, TRAV13-1, TRAV13-2, TRAV9-2, TRDMT1, TRIB2, TRIM68, TRIM71, TSHZ2, TSPAN13, TSPAN15, TSPAN2, TSPAN32, TSPAN5, TSTD2, TUBB2B, TUT1, TXN2, TXNIP, TYRO3, UACA, UBA52,
UBE2H, UBE2K, UBE2L3, UBE2L5, UCP2, UNC119B, UNC13B, UPRT, USP12, USP13, USP46, UTRN, VAMP2, VANGL2, VCPIP1, VDAC1, VEGFA, VGLL4, VTCN1, VWA8, WASF2, WDR82, WIF1, WSB2, WT1,
YWHAE, YWHAG, YWHAZ, ZBTB39, ZBTB44, ZBTB7C, ZBTB8A, ZMAT4, ZNRF3, ZXDA, ZXDB
